Organism: Rattus norvegicus
Source: Gene Ontology annotations
Aspect: cellular component
Evidence codes: EXP inferred from experiment; IBA biological aspect of ancestor; IDA direct assay; IEA electronic annotation; ISO sequence orthology; ISS sequence or structural similarity; NAS non-traceable author statement; TAS traceable author statement

Genes annotated directly (106):
- Spg7 (SPG7 matrix AAA peptidase subunit, paraplegin): is active in, IEA | located in, ISS; IEA; ISO
- Slc1a3 (solute carrier family 1 member 3): located in, IDA PMID:15242733
- Mpc1 (mitochondrial pyruvate carrier 1): is active in, IBA; ISO | located in, IEA; ISS; ISO
- Cyp2e1 (cytochrome P450, family 2, subfamily e, polypeptide 1): located in, IDA PMID:19401463; IEA
- Aqp8 (aquaporin 8): located in, IDA PMID:15749715; IDA PMID:23299935; IEA; ISO
- Mrs2 (magnesium transporter MRS2): is active in, IBA | located in, IDA PMID:21253565; IEA
- Ucp1 (uncoupling protein 1): is active in, IBA; IEA; ISO | located in, TAS PMID:11742803; ISS; IEA; ISO
- Sfxn5 (sideroflexin 5): is active in, IBA | located in, EXP PMID:12150972; IEA; ISO
- Slc27a1 (solute carrier family 27 member 1): located in, IDA PMID:19429947
- Cyp2b1 (cytochrome P450, family 2, subfamily b, polypeptide 1): located in, IDA PMID:19401463; IEA
- Ndufs1 (NADH:ubiquinone oxidoreductase core subunit S1): is active in, IBA; IEA; ISO | located in, ISS; IEA; ISO
- Mthfd2l (methylenetetrahydrofolate dehydrogenase (NADP+ dependent) 2-like): located in, IDA PMID:21163947; IEA
- Tmem11 (transmembrane protein 11): is active in, IBA | located in, IEA; ISS; ISO
- Cps1 (carbamoyl-phosphate synthase 1): located in, IDA PMID:3680220
- Ndufs5 (NADH:ubiquinone oxidoreductase subunit S5): is active in, IBA; ISO | located in, IEA; ISO
- Acadvl (acyl-CoA dehydrogenase, very long chain): located in, IDA PMID:1730632; IEA
- Slc25a18 (solute carrier family 25 member 18): is active in, IBA | located in, IDA PMID:19584051; IEA; ISO
- Slc25a20 (solute carrier family 25 member 20): located in, TAS PMID:9032458; IEA
- Otc (ornithine transcarbamylase): located in, IDA PMID:3680220
- Coq5 (coenzyme Q5, methyltransferase): colocalizes with, IEA | located in, IEA; ISO
- Fdxr (ferredoxin reductase): located in, EXP PMID:2170421; IEA
- Cyp1a1 (cytochrome P450, family 1, subfamily a, polypeptide 1): located in, IDA PMID:19401463; EXP PMID:9348277; IEA
- Atad3a (ATPase family, AAA domain containing 3A): is active in, ISO | located in, EXP PMID:17210950; IEA; ISO
- Slc25a13 (solute carrier family 25 member 13): is active in, IBA; IEA; ISO | located in, ISS; IEA; ISO
- Cyp27a1 (cytochrome P450, family 27, subfamily a, polypeptide 1): located in, IDA PMID:19401463; IEA
- Sdhc (succinate dehydrogenase complex subunit C): located in, NAS PMID:30030361; IEA; ISO
- Sdhb (succinate dehydrogenase complex iron sulfur subunit B): located in, IDA PMID:16520240; NAS PMID:30030361; ISS; IEA; 1 more
- Ndufs2 (NADH:ubiquinone oxidoreductase core subunit S2): is active in, IBA; IEA; ISO | located in, IDA PMID:30922174; IEA; ISO
- Plscr3 (phospholipid scramblase 3): located in, IDA PMID:29171872; IEA
- Mfn1 (mitofusin 1): located in, IDA PMID:27801955
- Dusp18 (dual specificity phosphatase 18): located in, EXP PMID:18385140; IEA
- Suox (sulfite oxidase): located in, IDA PMID:6181785
- Timm17a: located in, IDA PMID:9538267; ISS; IEA; ISO
- Gatm (glycine amidinotransferase): located in, IDA PMID:1140432; IEA
- Cabs1 (calcium binding protein, spermatid associated 1): located in, IDA PMID:19271754; IEA
- Cox6a2 (cytochrome c oxidase subunit 6A2): is active in, ISO | located in, IEA; ISS
- Atp5f1c (ATP synthase F1 subunit gamma): is active in, IBA | located in, IDA PMID:2894844; EXP PMID:9736690; IEA
- Cpox (coproporphyrinogen oxidase): located in, IDA PMID:31872
- Sirt5 (sirtuin 5): located in, ISO | part of, IEA
- Sdhd (succinate dehydrogenase complex subunit D): located in, NAS PMID:30030361; ISS; IEA; ISO
- Alas2 (5'-aminolevulinate synthase 2): located in, EXP PMID:2369125; ISS; IEA; ISO
- Pde2a (phosphodiesterase 2A): is active in, IBA | located in, IDA PMID:28463107; IEA; ISO
- Slc25a42 (solute carrier family 25, member 42): is active in, ISS; ISO | located in, ISS; IEA
- Tmem126a (transmembrane protein 126A): is active in, ISS; IEA; ISO | located in, ISS; IEA; ISO
- Slc25a4 (solute carrier family 25 member 4): is active in, IBA | located in, IDA PMID:18385140; IDA PMID:9820802; IEA; ISS; 1 more
- Stat3 (signal transducer and activator of transcription 3): located in, IDA PMID:23271731
- Ppox (protoporphyrinogen oxidase): is active in, IBA | located in, IDA PMID:3996415; IEA; ISO
- Cpt2 (carnitine palmitoyltransferase 2): located in, EXP PMID:17585909; IEA
- Tamm41 (TAM41 mitochondrial translocator assembly and maintenance homolog): located in, IDA PMID:29253589; IEA
- Micos10 (mitochondrial contact site and cristae organizing system subunit 10): located in, IEA; ISS
- Pgs1 (phosphatidylglycerophosphate synthase 1): located in, TAS; IEA
- Slc25a22 (solute carrier family 25 member 22): is active in, IBA | located in, IDA PMID:19584051; IEA; ISO
- Pisd (phosphatidylserine decarboxylase): located in, EXP PMID:6862014; TAS; ISS; IEA; 1 more
- Ndufb1 (NADH:ubiquinone oxidoreductase subunit B1): is active in, IEA | located in, ISS; IEA
- Atp5f1d (ATP synthase F1 subunit delta): located in, IDA PMID:2894844; IEA
- Hspd1 (heat shock protein family D (Hsp60) member 1): is active in, IBA | located in, IDA PMID:8882520
- Timm23: is active in, ISO | located in, IDA PMID:9538267; ISS; IEA; ISO
- Ptpmt1 (protein tyrosine phosphatase, mitochondrial 1): is active in, ISO | located in, EXP PMID:16039589; IDA PMID:18385140; IEA
- Ppif (peptidylprolyl isomerase F): located in, IDA PMID:9820802
- Psen1 (presenilin 1): located in, IDA PMID:12099705
- Slc8b1 (solute carrier family 8 member B1): is active in, IDA PMID:40931067 | located in, IDA PMID:14625281; EXP PMID:15060069; EXP PMID:20018762; IEA; 1 more
- Mims1: is active in, IBA; ISO | located in, IEA
- Dhodh (dihydroorotate dehydrogenase): is active in, IBA | located in, IDA PMID:10727948; IEA
- Slc25a51 (solute carrier family 25, member 51): is active in, ISS; ISO | located in, ISS; IEA
- Cox5a (cytochrome c oxidase subunit 5A): is active in, IEA; ISO | located in, IEA; ISS; ISO
- Oxa1l: is active in, IBA; IEA; ISO | located in, IEA; ISO
- Sdha (succinate dehydrogenase complex flavoprotein subunit A): located in, IDA PMID:16520240; NAS PMID:30030361; ISS; IEA; 1 more
- Pink1 (PTEN induced kinase 1): located in, IDA PMID:16702191; ISS; IEA; ISO
- Ldhd (lactate dehydrogenase D): located in, IDA PMID:11955284
- Slc25a5 (solute carrier family 25 member 5): is active in, IBA | located in, IDA PMID:9820802; IEA; ISS; ISO
- Opa1 (OPA1, mitochondrial dynamin like GTPase): is active in, ISO | located in, IDA PMID:16778770; IEA; ISO
- Clic5 (CLIC family member 5): located in, IDA PMID:26777142
- Slc25a19 (solute carrier family 25 member 19): is active in, IBA; ISO
- Mpc2 (mitochondrial pyruvate carrier 2): is active in, IEA; ISO | located in, IEA; ISS; ISO
- Got2 (glutamic-oxaloacetic transaminase 2): located in, IDA PMID:3997814
- Capn10 (calpain 10): located in, IDA PMID:16790502
- Cyp11b1 (cytochrome P450, family 11, subfamily b, polypeptide 1): is active in, IBA | located in, ISS; IEA
- Atp5f1e (ATP synthase F1 subunit epsilon): is active in, IBA | located in, IDA PMID:2894844; IEA
- Chdh (choline dehydrogenase): is active in, IBA | located in, IDA PMID:12951056; IEA; ISO
- Cnp (2',3'-cyclic nucleotide 3' phosphodiesterase): located in, IDA PMID:19357238
- Phb2 (prohibitin 2): located in, EXP PMID:11302691; ISS; IEA; ISO
- Phb1 (prohibitin 1): located in, EXP PMID:11302691; IEA; ISO
- Snca (synuclein alpha): located in, IDA PMID:19429081
- Timm50: is active in, IEA; ISO | located in, IEA
- Timm8a1: located in, TAS PMID:12745081; IEA
- Slc25a1 (solute carrier family 25 member 1): located in, EXP PMID:12488104; ISS; IEA; ISO
- Slc6a6 (solute carrier family 6 member 6): is active in, ISS; ISO | located in, IEA
- Slc25a16 (solute carrier family 25 member 16): is active in, ISS; IBA; ISO | located in, IEA; ISS
- Atp5f1a (ATP synthase F1 subunit alpha): located in, IDA PMID:2894844; ISS; IEA; ISO
- Trap1 (TNF receptor-associated protein 1): is active in, IBA | located in, IDA PMID:17579517; ISS; IEA; ISO
- Pla2g6 (phospholipase A2 group VI): located in, TAS
- Shmt2 (serine hydroxymethyltransferase 2): located in, IDA PMID:4107181; ISO
- Cox4i2 (cytochrome c oxidase subunit 4i2): is active in, IBA | located in, ISS; IEA
- Mcu (mitochondrial calcium uniporter): is active in, ISO | located in, IDA PMID:16920631; IEA; ISO
- Atp5f1b (ATP synthase F1 subunit beta): located in, IDA PMID:12511957; IDA PMID:2894844; IDA PMID:8764999; ISS; 2 more
- Cyp11a1 (cytochrome P450, family 11, subfamily a, polypeptide 1): is active in, IBA | located in, IDA PMID:21075169; EXP PMID:2170421; EXP PMID:3948785; IEA
- mt-Cytb (cytochrome b, mitochondrial): is active in, ISO | located in, IDA PMID:6263624; IDA PMID:6326133; IEA; ISO
- Clu (clusterin): located in, ISS; ISO
- Bdh1 (3-hydroxybutyrate dehydrogenase 1): is active in, IBA | located in, IDA PMID:8515054; IEA
- Timm44: located in, IDA PMID:9538267; IEA; ISO
- Sqor (sulfide quinone oxidoreductase): located in, TAS
- Slc25a10 (solute carrier family 25 member 10): is active in, IBA; ISO | located in, IEA
- Slc25a11 (solute carrier family 25 member 11): is active in, IBA; ISO | located in, IEA
- Cyp11b2 (cytochrome P450, family 11, subfamily b, polypeptide 2): is active in, IBA | located in, ISS; IEA
- Sirt4 (sirtuin 4): located in, ISO | part of, IEA
- Prodh1 (proline dehydrogenase 1): is active in, IEA; ISO | located in, IEA

Genes annotated directly: located in, ISO (24):
Acot9, Apex2, Atpaf1, Fpgs, Hsd3b1, Lgals3, Mcur1, Mgarp, Mtfp1, Mtln, Mtnap1, Ociad2, Pla2g4b, Rab11fip3, Rab5if, Rdh13, Sirt3, Slc35a4, Smpd5, Sphk2, Tmem14c, Tmem14cl1, Tmem160, Tomm40

Genes annotated directly: located in, IEA (101):
Acad9, Afg3l1, Apool2, Atp5me, Atp5mf, Atp5mg, Atp5pf, Atp5po, Bcl2l1, Ckmt1, Ckmt2, Coq10a, Coq10b, Cox7a1, Cox7b2, Coxfa4l2, Crat, Dusp21, ENSRNOG00000066253, ENSRNOG00000066493, ENSRNOG00000066702, ENSRNOG00000069425, ENSRNOG00000070267, ENSRNOG00000070717, Eral1,
Fgr, Guf1, Hccs, Immp1l, Immp2l, Kcnk16, Letm2, LOC100361008, LOC100361879, LOC120094308, LOC120099907, Mrpl1, Mrpl10, Mrpl11, Mrpl12, Mrpl16, Mrpl18, Mrpl2, Mrpl27, Mrpl3, Mrpl38, Mrpl4, Mrpl43, Mrpl48, Mrpl53,
Mrpl58, Mrps11, Mrps16, Mrps17, Mrps18a, Mrps18c, Mrps2, Mrps25, Mrps27, Mrps5, Mrps7, Mrps9, mt-Atp6, Ndufb11b, Ndufb3l1, Ndufb3l2, Ndufb3l3, Ndufb4l1, Ndufb4l3, Ndufb4l4, Nnt, Pam16, Phb1l1, Phb1l2, Potec,
Pusl1, Rps3l1, Sco2, Slc25a14, Slc25a2, Slc25a21, Slc25a23, Slc25a24, Slc25a25, Slc25a28, Slc25a33, Slc25a34, Slc25a36, Slc25a36l1, Slc25a43, Slc25a53, Slc25a54, Taf3, Tafazzin, Timm13, Timm8a2, Timm8b, Tmem186l1, Twnk, Uqcr11,
Yjefn3

Genes annotated directly: is active in, IBA | located in, ISS; IEA; ISO (12):
- Abcb7 (ATP binding cassette subfamily B member 7)
- Coq2 (coenzyme Q2, polyprenyltransferase)
- Ghitm (growth hormone inducible transmembrane protein)
- Oma1 (OMA1 zinc metallopeptidase)
- Sfxn1 (sideroflexin 1)
- Slc25a3 (solute carrier family 25 member 3)
- Slc25a30 (solute carrier family 25, member 30)
- Smim20 (small integral membrane protein 20)
- Ttc19 (tetratricopeptide repeat domain 19)
- Ucp2 (uncoupling protein 2)
- Ucp3 (uncoupling protein 3)
- Uqcc3 (ubiquinol-cytochrome c reductase complex assembly factor 3)

Genes annotated directly: located in, ISS; IEA; ISO (39):
Abcb8, Aifm1, Bok, Ccdc51, Chchd6, Cibar1, Coa8, Cox8a, Crls1, Cyp2u1, Dele1, Hadha, Hadhb, Immt, Kcnk9, Ldhb, Lrrk2, Mpv17, Myoc, Ndufaf5, Ndufaf6, Nme6, Pgam5, Pmpca, Rps3,
Rsad2, Slc25a29, Slc25a37, Slc25a41, Slc25a47, Slc30a2, Slc41a3, Src, Stoml2, Timm10b, Timm22, Tmem177, Tyms, Uqcc2

Genes annotated directly: located in, IEA; ISS; ISO (4):
Slc25a38 Ndufa11 Cox6a1 Letm1

Genes annotated directly: is active in, IEA; ISO | located in, ISS; IEA; ISO (13):
Cox7c mt-Co2 mt-Co3 mt-Nd1 mt-Nd3 mt-Nd4 mt-Nd4l mt-Nd6 Ndufa5 Slc25a39 Uqcrc1 Uqcrc2 Uqcrq

Genes annotated directly: is active in, ISO | located in, IEA; ISO (21):
- Ndufb8 (NADH:ubiquinone oxidoreductase subunit B8)
- Uqcr10 (ubiquinol-cytochrome c reductase, complex III subunit X)
- Ndufb6 (NADH:ubiquinone oxidoreductase subunit B6)
- Ndufs8 (NADH:ubiquinone oxidoreductase core subunit S8)
- Ndufb5 (NADH:ubiquinone oxidoreductase subunit B5)
- Ndufa8 (NADH:ubiquinone oxidoreductase subunit A8)
- Ndufa7 (NADH:ubiquinone oxidoreductase subunit A7)
- Ndufb2 (NADH:ubiquinone oxidoreductase subunit B2)
- Ndufc2 (NADH:ubiquinone oxidoreductase subunit C2)
- Ndufa3 (NADH:ubiquinone oxidoreductase subunit A3)
- Cox7cl1 (cytochrome c oxidase subunit 7C like 1)
- Ndufs7 (NADH:ubiquinone oxidoreductase core subunit S7)
- Uqcrbl1 (ubiquinol-cytochrome c reductase binding protein like 1)
- Ndufb4 (NADH:ubiquinone oxidoreductase subunit B4)
- Ndufc1 (NADH:ubiquinone oxidoreductase subunit C1)
- Uqcc6 (ubiquinol-cytochrome c reductase complex assembly factor 6)
- Ndufb3 (NADH:ubiquinone oxidoreductase subunit B3)
- Ndufa2 (NADH:ubiquinone oxidoreductase subunit A2)
- Ndufa13 (NADH:ubiquinone oxidoreductase subunit A13)
- Uqcrb (ubiquinol-cytochrome c reductase binding protein)
- Ndufa1 (NADH:ubiquinone oxidoreductase subunit A1)

Genes annotated directly: is active in, IBA | located in, IEA; ISO (13):
- Uqcc4 (ubiquinol-cytochrome c reductase complex assembly factor 4)
- Cox11 (cytochrome c oxidase copper chaperone COX11)
- Noa1 (nitric oxide associated 1)
- Coq7 (coenzyme Q7, hydroxylase)
- Ndufaf3 (NADH:ubiquinone oxidoreductase complex assembly factor 3)
- Cox16 (cytochrome c oxidase assembly factor COX16)
- Etfdh (electron transfer flavoprotein dehydrogenase)
- Atp5pd (ATP synthase peripheral stalk subunit d)
- Coa3 (cytochrome C oxidase assembly factor 3)
- Coq9 (coenzyme Q9)
- Efhd1 (EF-hand domain family, member D1)
- Exog (exo/endonuclease G)
- Slc25a26 (solute carrier family 25 member 26)

Genes annotated directly: located in, IEA; ISO (41):
- Abcb10 (ATP binding cassette subfamily B member 10)
- Agk (acylglycerol kinase)
- Aifm3 (AIF family member 3)
- Apoo (apolipoprotein O)
- Apool (apolipoprotein O-like)
- Bcs1l (BCS1 ubiquinol-cytochrome c reductase complex chaperone)
- Chchd3 (coiled-coil-helix-coiled-coil-helix domain containing 3)
- Coq3 (coenzyme Q3 methyltransferase)
- Coq4 (coenzyme Q4)
- Coq6 (coenzyme Q6 monooxygenase)
- Cox20 (cytochrome c oxidase assembly factor COX20)
- Coxfa4 (cytochrome c oxidase associated subunit FA4)
- Dnajc15 (DnaJ heat shock protein family (Hsp40) member C15)
- Dnajc19 (DnaJ heat shock protein family (Hsp40) member C19)
- Dnajc30 (DnaJ heat shock protein family (Hsp40) member C30)
- Fech (ferrochelatase)
- Foxred1 (FAD-dependent oxidoreductase domain containing 1)
- Higd1a (HIG1 hypoxia inducible domain family, member 1A)
- Letmd1 (LETM1 domain containing 1)
- Mcub (mitochondrial calcium uniporter dominant negative subunit beta)
- Micos13 (mitochondrial contact site and cristae organizing system subunit 13)
- Miso1
- Mpc1l (mitochondrial pyruvate carrier 1-like)
- Mpv17l2
- Mtg1 (mitochondrial ribosome-associated GTPase 1)
- Mtg2 (mitochondrial ribosome-associated GTPase 2)
- Neu4 (neuraminidase 4)
- Nme4 (NME/NM23 nucleoside diphosphate kinase 4)
- Rcc1l (RCC1 like)
- Sco1 (synthesis of cytochrome C oxidase 1)
- Slc25a27 (solute carrier family 25, member 27)
- Slc25a31 (solute carrier family 25 member 31)
- Slc25a32 (solute carrier family 25 member 32)
- Slc25a35 (solute carrier family 25, member 35)
- Slc25a48 (solute carrier family 25, member 48)
- Timm10
- Timm17b
- Timm29
- Timm9
- Tmem242 (transmembrane protein 242)
- Uqcc1 (ubiquinol-cytochrome c reductase complex assembly factor 1)

Genes annotated directly: located in, ISS; IEA (14):
- Alas1 (5'-aminolevulinate synthase 1)
- Ambp (alpha-1-microglobulin/bikunin precursor)
- Cdk5rap1 (CDK5RAP1 mitochondrial tRNA methylthiotransferase)
- Cox6b2 (cytochrome c oxidase subunit 6B2)
- Cox8b (cytochrome c oxidase, subunit VIIIb)
- Cox8c (cytochrome c oxidase subunit 8C)
- Coxfa4l3 (cytochrome c oxidase associated subunit FA4L3)
- Dmac2l (distal membrane arm assembly component 2 like)
- Micu3 (mitochondrial calcium uptake 3)
- Slc25a15 (solute carrier family 25 member 15)
- Slc25a40 (solute carrier family 25, member 40)
- Surf1 (SURF1, cytochrome c oxidase assembly factor)
- Them4 (thioesterase superfamily member 4)
- Tmem186 (transmembrane protein 186)

Genes annotated directly: is active in, ISO | located in, IEA (5):
- Atpaf2 (ATP synthase mitochondrial F1 complex assembly factor 2)
- Cox7a2l (cytochrome c oxidase subunit 7A2 like)
- Flvcr1 (FLVCR choline and heme transporter 1)
- Slc25a51l1 (solute carrier family 25, member 51 like 1)
- Slc25a52 (solute carrier family 25, member 52)

Genes annotated directly: is active in, IBA; ISO | located in, ISS; IEA; ISO (8):
Cox4i1, Cox5b, Cox6b1, Cox6c, Ndufs6, Parl, Slc25a12, Yme1l1

Genes annotated directly: is active in, IEA; ISO | located in, IEA; ISO (11):
Uqcrfs1, Ndufb10, Ndufa12, Slc25a45, Ndufv1, Ndufb9, Ndufa6, Afg3l2, Ndufb11, Cyc1, Ndufb7

Genes annotated directly: is active in, ISO | located in, ISO (8):
Ndufa10 Ndufa10l1 Ndufa9 Ndufab1 Ndufs3 Tmem65 Tmem70 Uqcc5

Genes annotated directly: is active in, ISO | located in, ISS; IEA; ISO (11):
- Micu1 (mitochondrial calcium uptake 1)
- Ndufv2 (NADH:ubiquinone oxidoreductase core subunit V2)
- Cox7b (cytochrome c oxidase subunit 7B)
- mt-Co1 (cytochrome c oxidase I, mitochondrial)
- mt-Nd2 (NADH dehydrogenase 2, mitochondrial)
- mt-Nd5 (NADH dehydrogenase 5, mitochondrial)
- Micu2 (mitochondrial calcium uptake 2)
- Ndufv3 (NADH:ubiquinone oxidoreductase subunit V3)
- Cox7a2 (cytochrome c oxidase subunit 7A2)
- Uqcrh (ubiquinol-cytochrome c reductase hinge protein)
- Ndufs4 (NADH:ubiquinone oxidoreductase subunit S4)

Genes annotated directly: is active in, IBA | located in, ISO (5):
- Cox15 (cytochrome c oxidase assembly factor COX15)
- Cox18 (cytochrome c oxidase assembly factor COX18)
- Dmac1 (distal membrane arm assembly component 1)
- Pet100 (PET100 cytochrome c oxidase chaperone)
- Sfxn2 (sideroflexin 2)

Genes annotated directly: is active in, IEA; ISO (6):
- Slc22a14 (solute carrier family 22, member 14)
- L2hgdh (L-2-hydroxyglutarate dehydrogenase)
- Tmem223 (transmembrane protein 223)
- Romo1 (reactive oxygen species modulator 1)
- Slc25a44 (solute carrier family 25, member 44)
- Gpd2 (glycerol-3-phosphate dehydrogenase 2)

Genes annotated directly: is active in, ISO (4):
Dna2, Mims2, Slc25a19l1, Stmp1

Genes annotated directly: is active in, IBA (4):
Sfxn3, ENSRNOG00000065699, Hspd1l1, Adck1

Genes annotated directly: is active in, IBA | located in, IEA (6):
- LOC120097699 (cytochrome b-c1 complex subunit 10-like)
- Slc25a5l1 (solute carrier family 25 member 5 like 1)
- Atp5pb (ATP synthase peripheral stalk-membrane subunit b)
- Uqcr11l1 (ubiquinol-cytochrome c reductase, complex III subunit XI like 1)
- LOC120093241 (ubiquinol-cytochrome-c reductase complex assembly factor 3-like)
- ENSRNOG00000062467

Complexes and other annotated entities (1):
- Mitochondrial respiratory chain complex II: located in, NAS PMID:30030361

Further genes annotated to more specific terms (22):
Bdnf, Gtpbp6, Fdx1, Tmem126b, Timm21, Grpel1, Coq8a, Ecsit, Ndufaf1, Dmd, Star, Pdss2, Pdss1, Akap1, Chchd10, Atpsckmt, Ptpn1, Bcl2, Lyn, Dnajc11, Grpel2, Gtpbp8

GO term: mitochondrial inner membrane
The inner, i.e. lumen-facing, lipid bilayer of the mitochondrial envelope. It is highly folded to form cristae.
Identifier: GO:0005743
Synonyms: inner mitochondrial membrane; inner mitochondrion membrane; mitochondrion inner membrane
Parent terms: is a organelle inner membrane; is a mitochondrial membrane
Child terms with annotated genes: mitochondrial crista (16); extrinsic component of mitochondrial inner membrane (10); mitochondrial crista junction (2); inner mitochondrial membrane protein complex (49); matrix side of mitochondrial inner membrane (8)
